Organism: Rattus norvegicus
Source: Alliance of Genome Resources disease annotations
Evidence codes: IEA electronic annotation

Associated genes (1):
- Tbx4 (T-box transcription factor 4): implicated via orthology, IEA based on TBX4 (Hsa)

Disease: ischiocoxopodopatellar syndrome
A dysostosis characterized by hypoplasia or aplasia of the patellas and various anomalies of the pelvis and feet that has material basis in heterozygous mutation in the TBX4 gene on chromosome 17q23.2.
Identifier: DOID:0111382
Synonyms: congenital coxa vara, patella aplasia and tarsal synostosis; coxopodipatellar syndrome; coxo-podo-patellar syndrome; coxopodopatellar syndrome; ICPPS; ischiocoxopodopatellar syndrome with or without pulmonary arterial hypertension
Parent terms: is a autosomal dominant disease; is a synostosis; is a Coxa Vara
